Organism: Homo sapiens
Source: DisGeNET, all sources
Class: Disease or Syndrome

Score 0.3 or more (32):
IQSEC2 DLG3 GDI1 ACSL4 PAK3 MECP2 ARX DMD HCFC1 RPS6KA3 TSPAN7 ZNF41 IL1RAPL1 FTSJ1 AGTR2 CLCN4 SYP ZNF711 USP9X ARHGEF6 FRMPD4 MED12 MID2 CNKSR2 STEEP1
UPF3B ALG13 SLC9A7 RAB39B PTCHD1 ZNF81 USP27X

Score below 0.1, mostly text-mined (12):
AFF2 ABCG2 STS OPHN1 ALAS2 ELK1 FMR1 ANOS1 SERPINA4 POU3F4 RPS6KA6 THOC2

Disease: Mental Retardation, X-Linked 1
UMLS: C2931498
